Organism: Homo sapiens
Source: ChEA3 tissue library, innate immunity
Content: genes co-expressed with the factor in samples of this tissue

Co-expressed genes (300):
CHST6, ZBTB8B, ZBTB8A, ZNF26, MCF2L2, TFAP4, RAD54L2, ASB3, RP5-994D16.11, SLC35A3, GSDMB, SPINK9, MANSC1, SLC24A2, RP11-307A17.2, RP11-111M22.2, AFG2A, FAM228B, ZNF891, PGM5P2, CYP3A5, RPS6KA5, FAM221A, ZC3H8, SHOX,
PRSS27, GSTO2, RP11-358L22.2, ZBTB25, CRPPA, TBC1D8B, MGA, ZNF280B, ETFBKMT, GJD2, PCDHB1, CA5A, METTL8, PGBD4, SPATA17, SLC3A1, HERC2P8, TMEM212, FBXL18, GUSBP3, KLRD1, GDPGP1, LMOD3, GCNT3, FRK,
ZNF426, RASEF, SCRG1, RBM22P2, MAB21L3, HNRNPA1P54, SPIRE2, SAG, ERBB3, CTD-2521M24.4, SLC13A5, RIMS2, HERC2P5, TTLL5, TSPAN10, ATP10B, TOGARAM2, CCDC122, GPLD1, ZNF829, SLC9A4, MINAR2, PLAG1, SCLY, GRAMD4P3,
HSD17B2, POTEC, ZNF397, PLPP2, TRIM73, ZDHHC15, CDKL5, NAALADL2, KIR3DX1, ZNF527, CFAP54, EXPH5, AC006509.7, H2BC26, TRIML2, EYA1, TRMT9B, NMD3, MOGAT3, SCYL3, PPP1R13L, TRIM72, GEMIN6, Z97634.3, RNFT2,
EML6, ADAMTSL3, ANKS1B, MYLK3, PLA2R1, INPP5F, NPFFR1, RP11-229P13.2, WDR43, ELAPOR1, DNASE1, FGF13, SULT1B1, SLC25A16, AC008565.1, NOPCHAP1, RHD, LCLAT1, ZSCAN30, ZNF546, OSBPL6, CFAP92, COG8, PRRT2, MARVELD2,
HERC4, RP11-154D6.2, FANCD2, CHST12, MGAT4C, ZNF268, KB-1980E6.2, ADAM32, SPP2, KCNJ6, RNF152, MMS22L, SRGAP1, ZNF793, SIX3, RP11-93O17.2, NOS1, FBXL17, ARID5B, NEUROD1, ZNF493, CDH19, DCD, WDPCP, KCNE4,
RP11-324H7.1, RP11-38O23.4, CNOT7, ALG14, CCDC169, SHISA2, TRIM41, BTBD9, CYB5R5, LIPH, C4orf36, RP11-354K4.1, AC004386.4, PLD5, EEF1A1P31, CFAP74, SKINT1L, FAM107A, ORC4, EFCAB11, SLX4IP, REXO1L1P, DPP6, PDZD7, CYP46A1,
CEP41, RP11-628J14.1, CTD-2062F14.2, MARCKSL1P2, AC073065.3, ZNF83, ZNF462, RP5-928E24.4, ARHGEF26, EFCAB12, ZNF850, ZNF835, CPEB1, ZNF431, COL8A1, WFDC1, RPAP2, CATSPERG, NANOG, ZNF121, PTPN14, RP11-749H20.3, RPS3AP46, COMP, USP8,
ZNF66, RIC8B, TYRO3, WDR31, TMEM78, ABCC9, CLDN11, KPNA5, CIBAR1P2, LRRC2, TRIM59, FSIP2, C15orf40, GABPB2, MIPOL1, HEPACAM, CCBE1, DNAL1, CACNA1A, WTIP, TRPM6, MIX23, EFHC1, SYT14, SACK1F,
FBXO15, NHSL1, GTF2IP7, RP3-449O17.1, PRKAR2A, ZNF774, YAF2, RP11-24B13.2, NEK5, RP11-350O14.18, LRRC74B, HTN1, C2CD3, CYP1A2, TMEM45A, PTGR3, IRAK1BP1, FGF8, RAD52, GTF2IRD2, ZNF383, ATAD3C, PDZD8, FMO3, PKD1L2,
ZNF37BP, CNDP1, KIAA1328, GYG2P1, ANKRD36BP2, HYKK, SHH, GNRHR2, DENND2C, PLXDC1, GOLGA6L2, ZNF665, CNKSR3, RP11-503N18.5, AC156455.2, BMPR1B, ADGRD2, SLC35E3, MARVELD3, RNF215, ANK3, SLC4A1, MIXL1, CFAP107, ZNF285,
CYP2C9, MRPS17P1, AP002962.1, TFDP2, PCDHA5, GLIPR1L2, YIPF4, GPALPP1, ZNF8, CCNB3P1, CFAP69, KIF6, OR8I1P, OR9Q1, TCF23, MS4A2, STPG1, ZNF321P, ZNF595, ASTN2, DIP2C-AS1, PDE11A, EYS, ANKRD30B, TMTC3

Transcription factor: ZNF70 (zinc finger protein 70)
